SNORD55 (Homo sapiens): relations recorded in curated interaction databases

SNORD55 interacts with RIGI (BioGRID) [PMID 32513696]; RNA18S5 (IntAct) [PMID 27184079]; RNA28S5 (IntAct) [PMID 27184079]; RNU1-1 (IntAct) [PMID 27184079].